Organism: Arabidopsis thaliana
Source: Gene Ontology annotations
Aspect: cellular component
Evidence codes: IBA biological aspect of ancestor

Genes annotated directly: part of, IBA (5):
- CYCT1;3 (cyclin T 1;3)
- AT5G45190 (Cyclin family protein)
- CYCT1;4 (Cyclin family protein)
- CYCT1;1 (cyclin T1;1)
- CYCT1;2 (Cyclin family protein)

GO term: cyclin/CDK positive transcription elongation factor complex
A transcription elongation factor complex that facilitates the transition from abortive to productive elongation by phosphorylating the CTD domain of the large subunit of DNA-directed RNA polymerase II, holoenzyme. Contains a cyclin and a cyclin-dependent protein kinase catalytic subunit.
Identifier: GO:0008024
Parent terms: is a transcription elongation factor complex; is a nuclear cyclin-dependent protein kinase holoenzyme complex; is a carboxy-terminal domain protein kinase complex
